Organism: Mus musculus
Source: miEAA, miRWalk GO mature

microRNAs (12):
mmu-miR-133a-3p, mmu-miR-140-5p, mmu-mir-10a, mmu-miR-26a-5p, mmu-miR-10a-5p, mmu-miR-1a-3p, mmu-miR-149-5p, mmu-miR-181a-5p, mmu-miR-221-3p, mmu-miR-206-3p, mmu-miR-30e-5p, mmu-miR-29b-3p

microRNA set: GO0045820 negative regulation of glycolysis
